Set: PMC6923169 F2
Species: Homo sapiens
Database: Enrichr library PFOCR Pathways 2023
Study: PMC6923169
Set type: genes read from a pathway figure of a published paper
Resource: https://pfocr.wikipathways.org/

Genes (15):
ALG9, ALG3, ALG13, ALG10B, FUT8, GAL, ALG12, ALG6, ALG2, ALG1, ALG10, ALG11, ALG14, GALT, ALG8
